Compound: TACEDINALINE
Species: Homo sapiens
Database: DGIdb

Targets (11):
- HDAC1 (histone deacetylase 1): inhibitor; ChEMBL, DTC, GuideToPharmacology
- HDAC2 (histone deacetylase 2): inhibitor; ChEMBL, DTC, GuideToPharmacology
- HDAC8 (histone deacetylase 8): inhibitor; ChEMBL, DTC
- HDAC4 (histone deacetylase 4): inhibitor; ChEMBL, DTC
- HDAC7 (histone deacetylase 7): inhibitor; ChEMBL, DTC
- HDAC9 (histone deacetylase 9): inhibitor; ChEMBL, DTC
- HDAC10 (histone deacetylase 10): inhibitor; ChEMBL, DTC
- HDAC6 (histone deacetylase 6): inhibitor; ChEMBL, DTC
- HDAC11 (histone deacetylase 11): inhibitor; ChEMBL, DTC
- HDAC5 (histone deacetylase 5): inhibitor; ChEMBL, DTC
- HDAC3 (histone deacetylase 3): inhibitor; ChEMBL, DTC, GuideToPharmacology
